alkane 1-monooxygenase activity (GO:0018685)
Homo sapiens, miEAA, GO Annotations indirect mature

microRNAs (39):
hsa-miR-9500 hsa-miR-654-5p hsa-miR-6808-5p hsa-miR-4736 hsa-miR-4483 hsa-miR-5196-5p hsa-miR-3127-5p hsa-miR-4683 hsa-miR-541-3p hsa-miR-4514 hsa-miR-6756-5p hsa-miR-1270 hsa-miR-4690-5p hsa-miR-6893-5p hsa-miR-4270 hsa-miR-4441 hsa-miR-363-5p hsa-miR-7515 hsa-miR-940 hsa-miR-506-5p hsa-miR-6134 hsa-miR-620 hsa-miR-6754-5p hsa-miR-4781-3p hsa-miR-6769a-5p
hsa-miR-6757-5p hsa-miR-3185 hsa-miR-211-3p hsa-miR-4747-5p hsa-miR-26b-5p hsa-miR-3154 hsa-miR-3665 hsa-miR-4692 hsa-miR-1293 hsa-miR-6766-5p hsa-miR-6769b-5p hsa-miR-6745 hsa-miR-6748-5p hsa-miR-6880-5p
